Metabolism: mitochondria: transporter
Caenorhabditis elegans, WormCat

Genes (12):
- mtg-1 (CP-type G domain-containing protein;Mitochondrial GTPase 1)
- C47G2.3 (Mitochondrial import inner membrane translocase subunit tim-22)
- micu-3 (EF-hand domain-containing protein)
- mtch-1 (Mitochondrial carrier)
- micu-1 (Calcium uptake protein 1 homolog, mitochondrial)
- mpc-2 (putative mitochondrial pyruvate carrier 2)
- catp-4 (Sodium/potassium-transporting ATPase subunit alpha)
- mpc-1 (putative mitochondrial pyruvate carrier 1)
- mcu-1 (Calcium uniporter protein, mitochondrial)
- oxa-1 (Membrane insertase YidC/Oxa/ALB C-terminal domain-containing protein)
- T20B3.1 (Choline/carnitine acyltransferase domain-containing protein)
- scpl-4 (Mitochondrial import inner membrane translocase subunit TIM50)
